# ACSL3

Organism: Homo sapiens
Source: Harmonizome dataset Pathway Commons Protein-Protein Interactions
Set type: interacting protein
Association: protein-protein associations from low-throughput or high-throughput protein-protein interaction data
Measurement: association by data aggregation

acyl-CoA synthetase long-chain family member 3. The protein encoded by this gene is an isozyme of the long-chain fatty-acid-coenzyme A ligase family. Although differing in substrate specificity, subcellular localization, and tissue distribution, all isozymes of this family convert free long-chain fatty acids into fatty acyl-CoA esters, and thereby play a key role in lipid biosynthesis and fatty acid degradation. This isozyme is highly expressed in brain, and preferentially utilizes myristate, arachidonate, and eicosapentaenoate as substrates. The amino acid sequence of this isozyme is 92% identical to that of rat homolog. Two transcript variants encoding the same protein have been found for this gene. [provided by RefSeq, Jul 2008] (NCBI Entrez Gene Database, 2181)

Genes (518):
ABCC1, ACAD11, ACADVL, ACBD5, ACP1, ACSL1, ACSL4, ACSL5, ACTB, ADAP1, ADD1, ADD3, AFG3L2, AGPS, AHNAK, AIFM1, AIP, AKAP8, AKAP8L, AKT1, ALDH1B1, ALDH3A2, ANKRD28, ANKRD44, ANKRD52,
ANXA2, AP1B1, AP2A1, AP2A2, AP2B1, AP2M1, AP3S1, APMAP, APP, ARAF, ARCN1, ARF3, ARF4, ARF5, ARF6, ARFGEF1, ARFGEF2, ARHGAP1, ARHGAP8, ARHGEF2, ARL1, ARL8B, ATAD3A, ATAD3B, ATP1A1,
ATP1B3, ATP2A2, ATP2A3, ATP2B1, ATP2B4, ATP5F1A, ATP5F1B, ATP5F1C, ATP5PB, ATP5PF, ATP5PO, ATR, ATXN10, AUP1, B3GAT3, B3GNT1, BCAP31, BTRC, BZW1, BZW2, CAD, CANX, CAPRIN1, CAPZA1, CAPZB,
CCDC47, CCNC, CD9, CDC37, CDH1, CDIPT, CDK1, CDK19, CDKN2A, CERS1, CFL1, CHMP2A, CHMP4B, CIP2A, CLCC1, CLIC1, CLPB, CLPTM1, CLPTM1L, CLPX, CLTC, CNN2, CNNM3, CNOT9, CNTNAP1,
COMT, COPA, COPB1, COPB2, COXFA4, CPT1A, CSE1L, CSTF1, CTNNB1, CTNND1, CTSB, CUL1, CUL3, CYB5R1, CYB5R3, CYFIP1, CYP51A1, CYTH1, CYTH2, CYTH3, DAGLB, DDB1, DDOST, DDX20, DHCR7,
DHRS7, DHRS7B, DIAPH1, DNAJA1, DNAJA2, DNAJB12, DNAJB2, DNAJB6, DNAJB8, DNAJC10, DNM2, DPM1, DRG1, DSTN, DTYMK, DUSP23, DYNC1H1, DYNC1I2, DYNC1LI1, DYNC1LI2, ECPAS, EEF2, EGFR, EHD1, EHD4,
EMD, ENGASE, EPB41L2, EPCAM, EPHX1, ERAP1, ERBB2, ERRFI1, ESYT1, ESYT2, ETHE1, FAF2, FANCD2, FANCI, FAR1, FAR2, FASN, FASTKD4, FBXW11, FDFT1, FNTA, G3BP1, G6PD, GAPDH, GCN1,
GDPD1, GLMN, GLUD1, GNB1, GNB2, GNB3, GNB4, GNPAT, GOLGA2, GPAT4, GRB2, GTF2F2, GTF3C4, HACD3, HACL2, HADHA, HADHB, HAX1, HEATR1, HECTD1, HIPK4, HLA-A, HLA-B, HLA-C, HLA-H,
HM13, HNRNPH2, HSD17B12, HSD17B4, HSDL2, HSP90AA1, HSP90AB1, HSPA1B, HSPA5, HSPA8, HSPA9, HSPD1, HUWE1, IPO7, IPO8, IPO9, IQGAP1, IRAK1, ITCH, ITGA6, ITGB1, ITGB4, KDELR2, KIF5B, KLC2,
KLHDC2, KPNA2, KPNB1, KRAS, LBR, LDHA, LETM1, LGALS3, LGALS4, LLGL2, LMAN2, LMBR1, LMNB1, LPCAT1, LRPPRC, LRRC59, LTN1, LYN, MAPK1, MAPK4, MARCKSL1, MBOAT7, MCM7, MDN1, MED12,
MED13, MED13L, MED14, MED15, MED16, MED17, MED20, MED23, MED24, MED25, MED26, MED27, MED29, MED4, MED8, MED9, MGST1, MOGS, MON2, MTDH, MTHFD1, MTX1, MX1, MYH14, MYH9,
MYO18A, MYO1E, NAA15, NACA, NCLN, NDRG1, NDUFS2, NDUFS3, NEDD8, NIPSNAP1, NIPSNAP2, NLRX1, NOMO1, NOP58, NPC1, NQO2, NSDHL, NSF, NTPCR, NUCLEOLIN, NUDT4, NUP188, NUP205, NUP210, NUP93,
OSBPL8, PDCD2, PDS5A, PDZD8, PFKL, PFKP, PGAM1, PGAM5, PGRMC1, PGRMC2, PHB1, PHB2, PHGDH, PHLDB1, PIGS, PIKFYVE, PIP4P1, PITPNB, PKDREJ, PKM, PKN2, PKP2, PLEK2, PLK1, PLLP,
PLS1, POLR2A, POLR2B, POTEE, PPP1CA, PPP2CA, PPP2CB, PPP2R1A, PPP2R5E, PPP6C, PPP6R1, PPP6R2, PPT1, PREB, PRKAR2A, PRKDC, PSMC6, PTGES2, PTOV1, PTPN1, PTPN9, PYCR2, RAB11A, RAB14, RAB2A,
RAB4A, RAB5B, RAB5C, RAB6A, RAB7A, RAB8A, RABL6, RAC2, RAD23B, RAI14, RALA, RALB, RAN, RANBP1, RANBP2, RBBP4, RDH11, RDH13, REPS1, RFC3, RHEB, RPL14, RPL3, RPN1, RPN2,
RPS2, RRAS, RTN3, RTN4, RUVBL1, S100A14, S100A16, SACM1L, SAR1A, SARNP, SCAMP3, SCCPDH, SCFD1, SCO2, SCP2, SEC22B, SEC61A1, SEPTIN11, SEPTIN2, SEPTIN7, SEPTIN9, SFXN1, SFXN2, SGPL1, SHC1,
SIRT7, SKP1, SLC25A1, SLC25A24, SLC25A3, SLC25A5, SLC27A4, SLC39A14, SLC39A7, SLC3A2, SLC7A5, SLIRP, SMC1A, SMC3, SNAPIN, SNX5, SPAG5, SPART, SPTAN1, SPTBN1, SPTBN4, SPTLC1, SPTLC2, SQOR, SRP54,
SRP68, SRP72, SRP9, SRPK1, SRPRA, SRPRB, SSR1, SSR4, SSRP1, STARD10, STAU1, STING1, STT3A, STT3B, STXBP5, SUCLA2, SUMO2, SURF4, TAGLN2, TBC1D15, TBC1D4, TBCD, TBK1, TECR, TFRC,
THEM6, TIMM21, TIMM50, TLN1, TM9SF4, TMED9, TMEM109, TMEM161A, TMEM192, TMEM259, TMEM33, TMOD2, TMOD3, TMX1, TNFAIP2, TNPO1, TOMM70, TOR1AIP1, TPD52, TPD52L2, TPM3, TRABD, TRAFD1, TRAP1, TRIM28,
TRIP13, TSPAN8, TTC39B, TTI1, TUBA1B, TUBA1C, TUBA4A, TUBB4B, TUFM, UBASH3B, UBB, UBC, UBD, UBE2N, UBE3C, UCK2, UNC45A, VAC14, VAPA, VAPB, VAT1, VCP, VIM, VPS51, VSNL1,
VTA1, WRNIP1, WWP1, XPO1, XPO4, XPO5, XPO7, YES1, YIPF5, YME1L1, YTHDF2, YWHAB, YWHAE, YWHAG, YWHAQ, YWHAZ, ZC3H15, ZNF281

Link: http://www.ncbi.nlm.nih.gov/gene/2181
